Organism: Gallus gallus
Source: Gene Ontology annotations
Aspect: molecular function
Further genes annotated only to more specific terms: 1013
Evidence codes: IBA biological aspect of ancestor; IEA electronic annotation; ISS sequence or structural similarity; TAS traceable author statement

Genes annotated directly (2):
- AGRN (agrin): enables, TAS PMID:19139104
- BSG (basigin): enables, ISS; IEA

Genes annotated directly: enables, IEA (66):
- AMFR
- ANTXR1 (ANTXR cell adhesion molecule 1)
- ANTXR2 (ANTXR cell adhesion molecule 2)
- ANTXRL (ANTXR like)
- ATP6AP2 (ATPase H+ transporting accessory protein 2)
- ATRN (attractin)
- CD36 (CD36 molecule)
- CD38 (CD38 molecule)
- CD40 (CD40 molecule)
- CD7 (CD7 molecule)
- CHRM3
- EDA2R
- EDAR
- EPHB2
- ERBB3
- FZD4
- GFRA2
- GFRA4
- GRIA1
- GRIA2
- GRIA3
- GRIA4
- GRID1
- GRID2
- GRIK1
- GRIK2
- GRIK3
- GRIK4
- GRIN2A
- GRIN2B
- GRIN2C
- GRIN3A
- GRIN3B
- IGF2R
- ITGB1 (integrin subunit beta 1)
- JMJD6 (arginine demethylase and lysine hydroxylase)
- KBP (kainate binding protein)
- LEPR
- LOC107049066
- LOC419080
- NECTIN1 (nectin cell adhesion molecule 1)
- NOTCH1 (notch 1)
- NOTCH2 (notch 2)
- OGFR
- OGFRL1
- OR51M1
- P2RX7
- PDGFRB
- PEAR1
- PLXNA4 (plexin A4)
- PLXNB2 (plexin B2)
- PPARA
- PPARD
- PROCR
- PRTG (protogenin)
- ROR1
- SEMA4D (semaphorin 4D)
- SQSTM1 (sequestosome 1)
- STRA6 (stimulated by retinoic acid 6)
- TEK
- TEX264 (testis expressed 264)
- TGFBR2
- TLR4
- TNFRSF13C
- TNFRSF19
- TSHR

Genes annotated directly: enables, IBA (74):
- A0A8V0YLY6
- ADIPOR1
- CD2 (CD2 molecule)
- CD244 (CD244 molecule)
- CD48 (CD48 molecule)
- CHAD (chondroadherin)
- CHADL (chondroadherin-like)
- CPN2 (carboxypeptidase N subunit 2)
- DCBLD1 (discoidin, CUB and LCCL domain containing 1)
- DCBLD2 (discoidin, CUB and LCCL domain containing 2)
- ELFN1 (extracellular leucine rich repeat and fibronectin type III domain containing 1)
- ELFN2 (extracellular leucine rich repeat and fibronectin type III domain containing 2)
- FOLR1
- FOLR3
- ITGA1 (integrin subunit alpha 1)
- ITGA11 (integrin subunit alpha 11)
- ITGA2 (integrin subunit alpha 2)
- ITGA2B (integrin subunit alpha 2b)
- ITGA3 (integrin subunit alpha 3)
- ITGA4 (integrin subunit alpha 4)
- ITGA6 (integrin subunit alpha 6)
- ITGA7 (integrin subunit alpha 7)
- ITGA8 (integrin subunit alpha 8)
- ITGA9 (integrin subunit alpha 9)
- ITGAD (integrin, alpha D)
- ITGAV (integrin subunit alpha V)
- LINGO1 (leucine rich repeat and Ig domain containing 1)
- LINGO2 (leucine rich repeat and Ig domain containing 2)
- LINGO3 (leucine rich repeat and Ig domain containing 3)
- LOC101749694 (nyctalopin-like)
- LOC101750889 (platelet glycoprotein Ib alpha chain-like)
- LOC101750908 (T-lymphocyte surface antigen Ly-9-like)
- LOC114977882
- LOC121106854 (P2Y purinoceptor 1-like)
- LOC121111544 (leucine-rich repeat-containing protein 4C-like)
- LOC419584 (discoidin, CUB and LCCL domain-containing protein 1-like)
- LRIG1 (leucine rich repeats and immunoglobulin like domains 1)
- LRIG2 (leucine rich repeats and immunoglobulin like domains 2)
- LRRC17 (leucine rich repeat containing 17)
- LRRC3B (leucine rich repeat containing 3B)
- LRRC3C (leucine rich repeat containing 3C)
- LRRC70 (leucine rich repeat containing 70)
- LRRN2 (leucine rich repeat neuronal 2)
- LRRN3 (leucine rich repeat neuronal 3)
- LRRTM1 (leucine rich repeat transmembrane neuronal 1)
- LRRTM2 (leucine rich repeat transmembrane neuronal 2)
- LRRTM3 (leucine rich repeat transmembrane neuronal 3)
- LRRTM4 (leucine rich repeat transmembrane neuronal 4)
- LRTM2 (leucine rich repeats and transmembrane domains 2)
- NYX (nyctalopin)
- OXGR1
- OXGR1L
- PAQR5
- RBP (riboflavin binding protein)
- RTN4R
- RTN4RL2
- SIGMAR1
- SLAMF8 (SLAM family member 8)
- TLR15
- TLR16
- TLR17
- TLR21
- TLR2A
- TLR2B
- TLR3
- TLR5
- TNFRSF13B
- TNFRSF9
- TREM2
- TREMB1
- TREMB2
- TRIL (TLR4 interactor with leucine rich repeats)
- TSKU (tsukushi, small leucine rich proteoglycan)
- VASN (vasorin)

Genes annotated directly: enables, IBA; IEA (5):
A0A8V0ZI40 AMOT CD93 LRRC19 SUCNR1

Genes annotated directly: enables, IEA; IBA (7):
- A0A8V0YGL6
- CD200R1A
- CD200R1B
- GFRA1
- GFRAL
- GRIN1
- LOC101752250

GO term: signaling receptor activity
Receiving a signal and transmitting it in the cell to initiate a change in cell activity. A signal is a physical entity or change in state that is used to transfer information in order to trigger a response.
Identifier: GO:0038023
Synonyms: receptor activity involved in signal transduction; signalling receptor activity
Parent terms: is a molecular transducer activity
Child terms with annotated genes: peptide receptor activity (112); nuclear receptor activity (57); transmembrane signaling receptor activity (986); cell adhesion receptor activity (4); neurotrophin receptor activity (3); photoreceptor activity (15); coreceptor activity (30); protein-hormone receptor activity (15); neurotransmitter receptor activity (79); pattern recognition receptor activity (14); corticotropin-releasing hormone receptor activity (2); thrombospondin receptor activity (3); immune receptor activity (94)
